# familial temporal lobe epilepsy 8

Organism: Rattus norvegicus
Source: Rat Genome Database disease ontology annotations
Evidence codes: ISO sequence orthology

A temporal lobe epilepsy characterized by autosomal dominant inheritance of complex partial seizures with occasional secondary generalization and that has material basis in heterozygous mutation in the GAL gene on chromosome 11q13.

Genes annotated directly (1):
- Gal (galanin and GMAP prepropeptide): ISO from OMIM; ISO from ClinVar PMID:17576681

Identifier: DOID:0060754
Synonyms: ETL8; GAL-related condition
Parent terms: is a autosomal dominant disease; is a temporal lobe epilepsy
